# Immune_Frenkel_73genes

Organism: Homo sapiens
Source: GeneSigDB
Tissue: Immune
Study organism: Human
Platform: Custom cDNA Array
Source paper: PMID 11982591, Table11

Table 1. Ratios of 72 genes whose expression levels were found to differ between the hypo-osmotic shock-activated cells and the controls.Bold characters indicate factors known to be related to wound healing

Genes (67):
- ACTB (actin beta)
- BDNF (brain derived neurotrophic factor)
- BMP2 (bone morphogenetic protein 2)
- BMP7 (bone morphogenetic protein 7)
- BSG (basigin (Ok blood group))
- CALCR (calcitonin receptor)
- CCL2 (C-C motif chemokine ligand 2)
- CCL3 (C-C motif chemokine ligand 3)
- CCL5 (C-C motif chemokine ligand 5)
- CRHR1 (corticotropin releasing hormone receptor 1)
- CSF2 (colony stimulating factor 2)
- CSF3 (colony stimulating factor 3)
- CXCL2 (C-X-C motif chemokine ligand 2)
- CXCL5 (C-X-C motif chemokine ligand 5)
- CXCL8 (C-X-C motif chemokine ligand 8)
- CXCR4 (C-X-C motif chemokine receptor 4)
- DDR1 (discoidin domain receptor tyrosine kinase 1)
- DDR2 (discoidin domain receptor tyrosine kinase 2)
- EBI3 (Epstein-Barr virus induced 3)
- EDN2 (endothelin 2)
- EFNA4 (ephrin A4)
- EFNB2 (ephrin B2)
- FGF8 (fibroblast growth factor 8)
- FLT3 (fms related receptor tyrosine kinase 3)
- FLT3LG (fms related receptor tyrosine kinase 3 ligand)
- FSTL1 (follistatin like 1)
- GAP43 (growth associated protein 43)
- GLG1 (golgi glycoprotein 1)
- HCAR3 (hydroxycarboxylic acid receptor 3)
- HDGF (heparin binding growth factor)
- IGF1R (insulin like growth factor 1 receptor)
- IGFBP2 (insulin like growth factor binding protein 2)
- IGFBP3 (insulin like growth factor binding protein 3)
- IGFBP6 (insulin like growth factor binding protein 6)
- IL10 (interleukin 10)
- IL13 (interleukin 13)
- IL17A (interleukin 17A)
- IL1A (interleukin 1 alpha)
- IL1B (interleukin 1 beta)
- IL2RA (interleukin 2 receptor subunit alpha)
- IL2RG (interleukin 2 receptor subunit gamma)
- IL4 (interleukin 4)
- IL6 (interleukin 6)
- IL9R (interleukin 9 receptor)
- INHBA (inhibin subunit beta A)
- INSR (insulin receptor)
- IRF1 (interferon regulatory factor 1)
- MST1 (macrophage stimulating 1)
- NOTCH1 (notch receptor 1)
- NOTCH4 (notch receptor 4)
- NTF3 (neurotrophin 3)
- NTRK1 (neurotrophic receptor tyrosine kinase 1)
- PGF (placental growth factor)
- RPL13A (ribosomal protein L13a)
- S100A8 (S100 calcium binding protein A8)
- S100A9 (S100 calcium binding protein A9)
- SMO (smoothened, frizzled class receptor)
- TGFB1 (transforming growth factor beta 1)
- TGFB2 (transforming growth factor beta 2)
- TNF (tumor necrosis factor)
- TNFRSF10A (TNF receptor superfamily member 10a)
- TUBA1B (tubulin alpha 1b)
- TXLNA (taxilin alpha)
- UBC (ubiquitin C)
- VEGFA (vascular endothelial growth factor A)
- WNT10B (Wnt family member 10B)
- WNT5A (Wnt family member 5A)
